Disease: Fraser syndrome 2
Species: Danio rerio
Database: Alliance of Genome Resources disease annotations
Description: A Fraser syndrome that has material basis in homozygous or compound heterozygous mutation in the FREM2 gene on chromosome 13q13.3.
Identifier: DOID:0111407
Synonyms: FRASRS2
Parent terms: is a Fraser syndrome
Evidence codes: IEA electronic annotation

Associated genes (3):
- frem2a (FRAS1 related extracellular matrix 2a): implicated via orthology, IEA based on FREM2 (Hsa), Frem2 (Rno)
- frem2b (FRAS1 related extracellular matrix 2b): implicated via orthology, IEA based on FREM2 (Hsa), Frem2 (Rno)
- frem3 (Fras1 related extracellular matrix 3): implicated via orthology, IEA based on Frem2 (Rno)
